Organism: Drosophila melanogaster
Source: FlyBase gene groups

Members (3):
- SF1 (Splicing factor 1)
- Srrm1 (Serine-arginine repetitive matrix 1)
- Srrm234 (Serine-arginine repetitive matrix 2/3/4)

Gene group: Non-canonical serine and arginine rich splicing factors (SR-NC)
Identifier: FBgg0001274
Parent terms: subgroup of Serine and arginine rich splicing factors (SR)
